Phenotype: Triangular tongue
Species: Homo sapiens
Database: Human Phenotype Ontology gene annotations
Description: A form of macrogloassia (increased size of the tongue) characterized by a broad based root of the tongue but a small tongue tip, giving the appearance of a triangle.
Identifier: HP:0030284
Synonyms: Triangle shaped tongue
Parent terms: is a Macroglossia

Genes with this phenotype in their diseases (1):
- LIMS2 (LIM zinc finger domain containing 2): autosomal recessive limb-girdle muscular dystrophy type 2W (OMIM:616827)
